Phenotype: Conjunctivitis
Species: Homo sapiens
Database: Human Phenotype Ontology gene annotations
Description: Inflammation of the conjunctiva.
Identifier: HP:0000509
Synonyms: Pink eye
Parent terms: is a Abnormal conjunctiva morphology; is a Red eye; is a Inflammatory abnormality of the eye
Child terms with annotated genes: Keratoconjunctivitis (65); Chronic irritative conjunctivitis (11); Allergic conjunctivitis (1)

Genes with this phenotype in their diseases (84):
- AARS1 (alanyl-tRNA synthetase 1): Trichothiodystrophy (ORPHA:33364, occasional)
- ALDH3A2 (aldehyde dehydrogenase 3 family member A2): Sjögren-Larsson syndrome (ORPHA:816, very rare)
- AP1B1 (adaptor related protein complex 1 subunit beta 1): ichthyosiform erythroderma, corneal involvement, and hearing loss (OMIM:242150)
- BLNK (B cell linker): Autosomal non-syndromic agammaglobulinemia (ORPHA:33110, very frequent)
- BTD (biotinidase): biotinidase deficiency (OMIM:253260, 14/31); Biotinidase deficiency (ORPHA:79241, occasional)
- BTK (Bruton tyrosine kinase): Bruton-type agammaglobulinemia (OMIM:300755); X-linked agammaglobulinemia (ORPHA:47, very frequent); isolated growth hormone deficiency type III (OMIM:307200, 2/4)
- CARS1 (cysteinyl-tRNA synthetase 1): Trichothiodystrophy (ORPHA:33364, occasional)
- CD19 (CD19 molecule): immunodeficiency, common variable, 2 (OMIM:240500); immunodeficiency, common variable, 3 (OMIM:613493, 1/4)
- CD79A (CD79a molecule): Autosomal non-syndromic agammaglobulinemia (ORPHA:33110, very frequent)
- CD79B (CD79b molecule): agammaglobulinemia 6, autosomal recessive (OMIM:612692, 1/1); Autosomal non-syndromic agammaglobulinemia (ORPHA:33110, very frequent)
- COL7A1 (collagen type VII alpha 1 chain): recessive dystrophic epidermolysis bullosa (OMIM:226600)
- CR2 (complement C3d receptor 2): immunodeficiency, common variable, 2 (OMIM:240500)
- DBR1 (debranching RNA lariats 1): Trichothiodystrophy (ORPHA:33364, occasional)
- DDB2 (damage specific DNA binding protein 2): xeroderma pigmentosum group E (OMIM:278740)
- DKC1 (dyskerin pseudouridine synthase 1): dyskeratosis congenita, X-linked (OMIM:305000)
- DNASE1L3 (deoxyribonuclease 1L3): Hypocomplementemic urticarial vasculitis (ORPHA:36412, frequent)
- DNMT3B (DNA methyltransferase 3 beta): Facioscapulohumeral dystrophy (ORPHA:269, frequent)
- DUX4 (double homeobox 4): Facioscapulohumeral dystrophy (ORPHA:269, frequent)
- DUX4L1 (double homeobox 4 like 1 (pseudogene)): Facioscapulohumeral dystrophy (ORPHA:269, frequent)
- ERCC1 (ERCC excision repair 1, endonuclease non-catalytic subunit): Cockayne syndrome type 2 (ORPHA:90322, occasional)
- ERCC2 (ERCC excision repair 2, TFIIH core complex helicase subunit): Trichothiodystrophy (ORPHA:33364, occasional); xeroderma pigmentosum group D (OMIM:278730)
- ERCC3 (ERCC excision repair 3, TFIIH core complex helicase subunit): Trichothiodystrophy (ORPHA:33364, occasional)
- ERCC4 (ERCC excision repair 4, endonuclease catalytic subunit): Cockayne syndrome type 1 (ORPHA:90321, occasional)
- ERCC6 (ERCC excision repair 6, chromatin remodeling factor): Cockayne syndrome type 1 (ORPHA:90321, occasional); Cockayne syndrome type 2 (ORPHA:90322, occasional); De Sanctis-Cacchione syndrome (OMIM:278800)
- ERCC8 (ERCC excision repair 8, CSA ubiquitin ligase complex subunit): Cockayne syndrome type 1 (ORPHA:90321, occasional); Cockayne syndrome type 2 (ORPHA:90322, occasional)
- FERMT1 (FERM domain containing kindlin 1): Kindler epidermolysis bullosa (ORPHA:2908, occasional)
- FGFR2 (fibroblast growth factor receptor 2): LADD syndrome 1 (OMIM:149730, 1/4); Crouzon syndrome (OMIM:123500); Crouzon syndrome (ORPHA:207, frequent)
- FGFR3 (fibroblast growth factor receptor 3): lacrimoauriculodentodigital syndrome 2 (OMIM:620192, 5/5)
- FOXC2 (forkhead box C2): Lymphedema-distichiasis syndrome (ORPHA:33001, very frequent); lymphedema-distichiasis syndrome (OMIM:153400)
- FRG1 (FSHD region gene 1): Facioscapulohumeral dystrophy (ORPHA:269, frequent)
- GJB2 (gap junction protein beta 2): KID syndrome (ORPHA:477, frequent)
- GJB6 (gap junction protein beta 6): Clouston syndrome (OMIM:129500); KID syndrome (ORPHA:477, frequent)
- GNAS (GNAS complex locus): Pseudohypoparathyroidism type 1B (ORPHA:94089, occasional); Pseudohypoparathyroidism type 1A (ORPHA:79443, occasional); Pseudohypoparathyroidism type 1C (ORPHA:79444, occasional)
- GTF2E2 (general transcription factor IIE subunit 2): Trichothiodystrophy (ORPHA:33364, occasional)
- GTF2H5 (general transcription factor IIH subunit 5): Trichothiodystrophy (ORPHA:33364, occasional)
- HLA-B (major histocompatibility complex, class I, B): Reactive arthritis (ORPHA:29207, very frequent); Stevens-Johnson syndrome (ORPHA:36426, occasional)
- ICOS (inducible T cell costimulator): immunodeficiency, common variable, 2 (OMIM:240500); immunodeficiency, common variable, 1 (OMIM:607594)
- IGHM (immunoglobulin heavy constant mu): autosomal recessive agammaglobulinemia 1 (OMIM:601495, 3/19); Autosomal non-syndromic agammaglobulinemia (ORPHA:33110, very frequent)
- IGLL1 (immunoglobulin lambda like polypeptide 1): Autosomal non-syndromic agammaglobulinemia (ORPHA:33110, very frequent)
- IGSF3 (immunoglobulin superfamily member 3): familial congenital nasolacrimal duct obstruction (OMIM:149700, occasional)
- IKZF1 (IKAROS family zinc finger 1): Stevens-Johnson syndrome (ORPHA:36426, occasional)
- IRF4 (interferon regulatory factor 4): immunodeficiency 131 (OMIM:621097, 2/2)
- KAT6A (lysine acetyltransferase 6A): autosomal dominant intellectual disability-craniofacial anomalies-cardiac defects syndrome (OMIM:616268, 1/5)
- LRBA (LPS responsive beige-like anchor protein): combined immunodeficiency due to LRBA deficiency (OMIM:614700, 1/5)
- LRP1 (LDL receptor related protein 1): Keratosis follicularis spinulosa decalvans (ORPHA:2340, occasional)
- LRRC8A (leucine rich repeat containing 8 VRAC subunit A): Autosomal non-syndromic agammaglobulinemia (ORPHA:33110, very frequent)
- LYN (LYN proto-oncogene, Src family tyrosine kinase): autoinflammatory disease, systemic, with vasculitis (OMIM:620376, 2/2)
- MBTPS2 (membrane bound transcription factor peptidase, site 2): keratosis follicularis spinulosa decalvans, X-linked (OMIM:308800); Ichthyosis follicularis-alopecia-photophobia syndrome (ORPHA:2273, occasional); Keratosis follicularis spinulosa decalvans (ORPHA:2340, occasional)
- MPLKIP (M-phase specific PLK1 interacting protein): Trichothiodystrophy (ORPHA:33364, occasional)
- NLRP3 (NLR family pyrin domain containing 3): autosomal dominant nonsyndromic deafness 34 (OMIM:617772); Muckle-Wells syndrome (ORPHA:575, very frequent); Familial cold urticaria (ORPHA:47045, occasional); 2 more
- PAX1 (paired box 1): otofaciocervical syndrome 2 (OMIM:615560, 3/4)
- PIK3CD (phosphatidylinositol-4,5-bisphosphate 3-kinase catalytic subunit delta): Activated PI3K-delta syndrome 1 (ORPHA:693661, occasional); Autosomal non-syndromic agammaglobulinemia (ORPHA:33110, very frequent)
- PIK3R1 (phosphoinositide-3-kinase regulatory subunit 1): Activated PI3K-delta syndrome 2 (ORPHA:693681, occasional); Autosomal non-syndromic agammaglobulinemia (ORPHA:33110, very frequent)
- PLG (plasminogen): hypoplasminogenemia (OMIM:217090, 2/2)
- POLH (DNA polymerase eta): xeroderma pigmentosum variant type (OMIM:278750)
- PSMB4 (proteasome 20S subunit beta 4): proteasome-associated autoinflammatory syndrome 3 (OMIM:617591)
- PSMB8 (proteasome 20S subunit beta 8): proteasome-associated autoinflammatory syndrome 1 (OMIM:256040, 4/9)
- PTCRA (pre T cell antigen receptor alpha): immunodeficiency 126, susceptibility to (OMIM:620931, 1/1)
- RAG1 (recombination activating 1): severe combined immunodeficiency, autosomal recessive, T cell-negative, B cell-negative, NK cell-positive (OMIM:601457)
- RAG2 (recombination activating 2): severe combined immunodeficiency, autosomal recessive, T cell-negative, B cell-negative, NK cell-positive (OMIM:601457)
- RNF113A (ring finger protein 113A): Trichothiodystrophy (ORPHA:33364, occasional)
- SAMD9 (sterile alpha motif domain containing 9): normophosphatemic familial tumoral calcinosis (OMIM:610455)
- SAT1 (spermidine/spermine N1-acetyltransferase 1): Keratosis follicularis spinulosa decalvans (ORPHA:2340, occasional)
- SLC39A4 (solute carrier family 39 member 4): Acrodermatitis enteropathica (ORPHA:37, frequent)
- SMCHD1 (structural maintenance of chromosomes flexible hinge domain containing 1): Facioscapulohumeral dystrophy (ORPHA:269, frequent)
- SPI1 (Spi-1 proto-oncogene): Autosomal non-syndromic agammaglobulinemia (ORPHA:33110, very frequent)
- SPINK5 (serine peptidase inhibitor Kazal type 5): Netherton syndrome (OMIM:256500, 1/1)
- STX11 (syntaxin 11): familial hemophagocytic lymphohistiocytosis 4 (OMIM:603552, 1/7)
- STX16 (syntaxin 16): Pseudohypoparathyroidism type 1B (ORPHA:94089, occasional)
- TARS1 (threonyl-tRNA synthetase 1): Trichothiodystrophy (ORPHA:33364, occasional)
- TBK1 (TANK binding kinase 1): autoinflammation with arthritis and vasculitis (OMIM:620880, 1/4)
- TCF3 (transcription factor 3): Autosomal non-syndromic agammaglobulinemia (ORPHA:33110, very frequent)
- TFRC (transferrin receptor): TFRC-related combined immunodeficiency (OMIM:616740, 3/14)
- TKT (transketolase): Transketolase deficiency (ORPHA:488618, occasional)
- TNFRSF13B (TNF receptor superfamily member 13B): immunodeficiency, common variable, 2 (OMIM:240500)
- TNFRSF13C (TNF receptor superfamily member 13C): immunodeficiency, common variable, 2 (OMIM:240500)
- TNFRSF1A (TNF receptor superfamily member 1A): Tumor necrosis factor receptor 1 associated periodic syndrome (ORPHA:32960, occasional); TNF receptor 1-associated periodic fever syndrome (OMIM:142680, 35/158)
- TP63 (tumor protein p63): ADULT syndrome (OMIM:103285); ankyloblepharon-ectodermal defects-cleft lip/palate syndrome (OMIM:106260)
- UROS (uroporphyrinogen III synthase): congenital erythropoietic porphyria (OMIM:263700)
- USB1 (U6 snRNA biogenesis phosphodiesterase 1): poikiloderma with neutropenia (OMIM:604173)
- VPS33A (VPS33A core subunit of CORVET and HOPS complexes): Mucopolysaccharidosis-like syndrome with congenital heart defects and hematopoietic disorders (ORPHA:505248, occasional)
- WAS (WASP actin nucleation promoting factor): Wiskott-Aldrich syndrome (ORPHA:906, occasional)
- XPA (XPA, DNA damage recognition and repair factor): xeroderma pigmentosum group A (OMIM:278700)
- XPC (XPC complex subunit, DNA damage recognition and repair factor): xeroderma pigmentosum group C (OMIM:278720)

Further genes annotated to more specific terms (55):
AAAS, ABCA12, AEBP1, AIRE, ALOX12B, ALOXE3, ASPRV1, ATP2A2, BTNL2, C4A, CCR1, COL17A1, CYP4F22, ERAP1, FAS, FBN1, FGF10, FOXC1, GATA1, GMPPA, GSN, HLA-DRB1, HLCS, HPD, IARS2,
IFNGR1, IL10, IL12A, IL12A-AS1, IL23R, KLRC4, LBR, LIPN, LYZ, MAB21L1, MEFV, MTTP, NIPAL4, NLRP1, NOD2, PAX6, RECQL, RNF125, SCN9A, SDR9C7, SREBF1, STAT4, SULT2B1, TGM1, TLR4,
TRAPPC11, TRIM44, UBAC2, UROD, ZFX
